microRNA set: ubiquitin ligase complex (GO:0000151)
Species: Rattus norvegicus
Database: miEAA, GO Annotations indirect mature

microRNAs (4):
rno-miR-23a-3p rno-miR-27a-3p rno-miR-101a-3p rno-miR-128-3p
